# autosomal recessive nonsyndromic deafness 107

Organism: Rattus norvegicus
Source: Rat Genome Database disease ontology annotations
Evidence codes: ISO sequence orthology

An autosomal recessive nonsyndromic deafness that has material basis in compound heterozygous mutation in the WBP2 gene on chromosome 17q25.

Genes annotated directly (1):
- Wbp2 (WW domain binding protein 2): ISO from OMIM; ISO from ClinVar PMID:25741868

Identifier: DOID:0080262
Synonyms: autosomal recessive deafness 107; DFNB107; HEARING LOSS, AUTOSOMAL RECESSIVE 107; WBP2-RELATED CONDITION
Parent terms: is a autosomal recessive nonsyndromic deafness
